Organism: Homo sapiens
Source: PANTHER Pathway, Enrichment Map gene sets

Genes (24):
- ADCY2 (adenylate cyclase 2)
- ADCY7 (adenylate cyclase 7)
- GNAL (G protein subunit alpha L)
- GNB1 (G protein subunit beta 1)
- GNB2 (G protein subunit beta 2)
- GNB3 (G protein subunit beta 3)
- GNB4 (G protein subunit beta 4)
- GNB5 (G protein subunit beta 5)
- GNG10 (G protein subunit gamma 10)
- GNG12 (G protein subunit gamma 12)
- GNG2 (G protein subunit gamma 2)
- GNG3 (G protein subunit gamma 3)
- GNG4 (G protein subunit gamma 4)
- GNG5 (G protein subunit gamma 5)
- GNG7 (G protein subunit gamma 7)
- GNG8 (G protein subunit gamma 8)
- GNGT2 (G protein subunit gamma transducin 2)
- HRH2 (histamine receptor H2)
- PRKACA (protein kinase cAMP-activated catalytic subunit alpha)
- PRKACB (protein kinase cAMP-activated catalytic subunit beta)
- PRKACG (protein kinase cAMP-activated catalytic subunit gamma)
- PRKAR2A (protein kinase cAMP-dependent type II regulatory subunit alpha)
- PRKAR2B (protein kinase cAMP-dependent type II regulatory subunit beta)
- PRKX (protein kinase cAMP-dependent X-linked catalytic subunit)

Pathway: Histamine H2 receptor mediated signaling pathway
Identifier: P04386
